Organism: Homo sapiens
Source: Gene Ontology annotations
Aspect: biological process
Evidence codes: IDA direct assay; IEA electronic annotation; ISS sequence or structural similarity

Genes annotated directly (9):
- INPP5K (inositol polyphosphate-5-phosphatase K): involved in, IDA PMID:12556481
- LILRB1 (leukocyte immunoglobulin like receptor B1): involved in, IDA (occurs in monocyte) PMID:9842885
- ADRA2A (adrenoceptor alpha 2A): involved in, ISS
- PLN (phospholamban): involved in, IDA PMID:19708671
- CAV3 (caveolin 3): acts upstream of or within, IDA PMID:21084288
- LILRB2 (leukocyte immunoglobulin like receptor B2): involved in, IDA (occurs in monocyte) PMID:9842885
- NOS1 (nitric oxide synthase 1): involved in, ISS
- PACSIN3 (protein kinase C and casein kinase substrate in neurons 3): involved in, ISS; IEA
- STC1 (stanniocalcin 1): involved in, IDA PMID:8700837

Further genes annotated to more specific terms (44):
- PPP3R1 (protein phosphatase 3 regulatory subunit B, alpha)
- FKBP1B (FKBP prolyl isomerase 1B)
- TMBIM6 (transmembrane BAX inhibitor motif containing 6)
- CALM2 (calmodulin 2)
- NTSR1 (neurotensin receptor 1)
- GPR35 (G protein-coupled receptor 35)
- CRHR1 (corticotropin releasing hormone receptor 1)
- PPP3CC (protein phosphatase 3 catalytic subunit gamma)
- CALCA (calcitonin related polypeptide alpha)
- MIR499A (microRNA 499a)
- TGFB1 (transforming growth factor beta 1)
- CBARP (CACN subunit beta associated regulatory protein)
- PPP3R2 (protein phosphatase 3 regulatory subunit B, beta)
- BIN1 (bridging integrator 1)
- SLN (sarcolipin)
- SEMG1 (semenogelin 1)
- PPP3CB (protein phosphatase 3 catalytic subunit beta)
- CACNA1F (calcium voltage-gated channel subunit alpha1 F)
- MIR328 (microRNA 328)
- UBR3 (ubiquitin protein ligase E3 component n-recognin 3)
- UBQLN1 (ubiquilin 1)
- EPPIN (epididymal peptidase inhibitor)
- MIR208B (microRNA 208b)
- ATP1A2 (ATPase Na+/K+ transporting subunit alpha 2)
- VDAC1 (voltage dependent anion channel 1)
- MIR34A (microRNA 34a)
- GSTO1 (glutathione S-transferase omega 1)
- SLC30A1 (solute carrier family 30 member 1)
- MIR424 (microRNA 424)
- EPO (erythropoietin)
- CALM3 (calmodulin 3)
- MIR200C (microRNA 200c)
- MIR1-1 (microRNA 1-1)
- YWHAE (tyrosine 3-monooxygenase/tryptophan 5-monooxygenase activation protein epsilon)
- CALM1 (calmodulin 1)
- SESTD1 (SEC14 and spectrin domain containing 1)
- MIR208A (microRNA 208a)
- UCP2 (uncoupling protein 2)
- TLR9 (toll like receptor 9)
- PPP3CA (protein phosphatase 3 catalytic subunit alpha)
- FMR1 (fragile X messenger ribonucleoprotein 1)
- MRLN (myoregulin)
- HES1 (hes family bHLH transcription factor 1)
- MCUB

GO term: negative regulation of calcium ion transport
Any process that stops, prevents, or reduces the frequency, rate or extent of the directed movement of calcium ions into, out of or within a cell, or between cells, by means of some agent such as a transporter or pore.
Identifier: GO:0051926
Synonyms: down regulation of calcium ion transport; down-regulation of calcium ion transport; downregulation of calcium ion transport; negative regulation of calcium transport
Parent terms: is a negative regulation of monoatomic ion transport; is a regulation of calcium ion transport
Regulates: negatively regulates calcium ion transport
Child terms with annotated genes: negative regulation of calcium ion import (15); negative regulation of store-operated calcium entry (1); negative regulation of calcium ion import into sarcoplasmic reticulum (3); negative regulation of calcium ion transmembrane transport (39)
